Colitis, Ulcerative
Homo sapiens, Comparative Toxicogenomics Database

Identifier: MESH:D003093

Marker or mechanism genes (68):
- IL18RAP (interleukin 18 receptor accessory protein): PMID 20228799
- MPO (myeloperoxidase): PMID 20380826, 22119283, 24055189
- LSP1 (lymphocyte specific protein 1): PMID 21297633
- ARPC2 (actin related protein 2/3 complex subunit 2): PMID 18836448
- DEFA6 (defensin alpha 6): PMID 20452301
- CASP3 (caspase 3): PMID 24055189
- IL1R2 (interleukin 1 receptor type 2): PMID 21297633
- NKX2-3 (NK2 homeobox 3): PMID 18438405, 18438406, 20228799
- IL23R (interleukin 23 receptor): PMID 17068223, 18438406, 19122664, 20228799
- IL10 (interleukin 10): PMID 18836448, 20228799
- CFB (complement factor B): PMID 35999755
- APOA4 (apolipoprotein A4): PMID 35999755
- MMP9 (matrix metallopeptidase 9): PMID 22119283
- ECM1 (extracellular matrix protein 1): PMID 18438406
- PSMG1 (proteasome assembly chaperone 1): PMID 20228799
- LAMB1 (laminin subunit beta 1): PMID 19915572
- PRDM1 (PR/SET domain 1): PMID 21297633
- RIPK2 (receptor interacting serine/threonine kinase 2): PMID 20452301
- HNF4A (hepatocyte nuclear factor 4 alpha): PMID 19915572
- IL12B (interleukin 12B): PMID 18438406, 20228799, 21297633
- TNF (tumor necrosis factor): PMID 19617644, 20452301, 22119283
- ADCY7 (adenylate cyclase 7): PMID 28067910
- DPEP1 (dipeptidase 1): PMID 35999755
- RELA (RELA proto-oncogene, NF-kB subunit): PMID 15955209
- C3 (complement C3): PMID 35999755
- IRF4 (interferon regulatory factor 4): PMID 38164749
- IL7R (interleukin 7 receptor): PMID 21297633
- IKZF1 (IKAROS family zinc finger 1): PMID 20228799
- MST1 (macrophage stimulating 1): PMID 18438406, 20228799
- IL1B (interleukin 1 beta): PMID 12133438, 15955209, 20452301, 22119283
- IRF5 (interferon regulatory factor 5): PMID 21297633
- GNA12 (G protein subunit alpha 12): PMID 21297633
- ICAM1 (intercellular adhesion molecule 1): PMID 15553846
- CXCR2 (C-X-C motif chemokine receptor 2): PMID 21297633
- IRGM (immunity related GTPase M): PMID 20228799
- KIF21B (kinesin family member 21B): PMID 20228799
- TNFSF15 (TNF superfamily member 15): PMID 20228799
- DAP (death associated protein): PMID 21297633
- IL17REL (interleukin 17 receptor E like): PMID 20228798
- NOD2 (nucleotide binding oligomerization domain containing 2): PMID 20452301
- STAT3 (signal transducer and activator of transcription 3): PMID 18438405, 20228799
- CDH3 (cadherin 3): PMID 19915572
- VCAM1 (vascular cell adhesion molecule 1): PMID 15553846
- CDH1 (cadherin 1): PMID 19915572
- CXCR1 (C-X-C motif chemokine receptor 1): PMID 21297633
- SLC26A3 (solute carrier family 26 member 3): PMID 19915573
- SPHK1 (sphingosine kinase 1): PMID 24055189
- CXCL8 (C-X-C motif chemokine ligand 8): PMID 12133438, 15955209
- CCNY (cyclin Y): PMID 18438405
- GPR65 (G protein-coupled receptor 65): PMID 30616622
- ICOSLG (inducible T cell costimulator ligand): PMID 20228799
- RETNLG: PMID 35999755
- HP (haptoglobin): PMID 35999755
- DEFA5 (defensin alpha 5): PMID 20452301
- LTF (lactotransferrin): PMID 16640825, 35999755
- ORMDL3 (ORMDL sphingolipid biosynthesis regulator 3): PMID 20228799
- CCR6 (C-C motif chemokine receptor 6): PMID 16306769
- FCGR2A (Fc gamma receptor IIa): PMID 19915573, 20228799
- CCL20 (C-C motif chemokine ligand 20): PMID 16306769
- SLC11A1 (solute carrier family 11 member 1): PMID 16059695
- GHRL (ghrelin and obestatin prepropeptide): PMID 19617644
- JAK2 (Janus kinase 2): PMID 20228799, 21297633
- HLA-DRB1 (major histocompatibility complex, class II, DR beta 1): PMID 25559196
- ALB (albumin): PMID 35999755
- HERC2 (HECT and RLD domain containing E3 ubiquitin protein ligase 2): PMID 18438405
- CARD9 (caspase recruitment domain family member 9): PMID 20228799
- MASP2 (MBL associated serine protease 2): PMID 12904520
- PTPN2 (protein tyrosine phosphatase non-receptor type 2): PMID 18438405

Therapeutic target genes (3):
- BCL6 (BCL6 transcription repressor): PMID 38164749
- LTF (lactotransferrin): PMID 16640825, 35999755
- YTHDC1 (YTH N6-methyladenosine RNA binding protein C1): PMID 40772592
